Disease: juvenile primary lateral sclerosis
Species: Homo sapiens
Database: GenCC gene-disease validity submissions
Identifier: MONDO:0011663

Genes (2):
- ALS2 (alsin Rho guanine nucleotide exchange factor ALS2): strong (autosomal recessive, Genomics England PanelApp); strong (autosomal recessive, Labcorp Genetics (formerly Invitae)) PMID:11586298; supportive (autosomal recessive, Orphanet) PMID:19122027
- ERLIN2 (ER lipid raft associated 2): supportive (autosomal recessive, Orphanet) PMID:23109145
